# optic nerve

Organism: Drosophila melanogaster
Source: Alliance of Genome Resources curated wild-type expression

Nerve that carries photoreceptor axons to the optic lobe.

Genes expressed here (4):
- tutl (turtle): (third instar larval stage, RNA in situ) PMID:19686588
- Calx (Na/Ca-exchange protein): (adult stage, northern) PMID:9294196
- RapGAP1 (Rap GTPase activating protein 1): (larval stage, immunohistochemistry) PMID:9356476
- Appl (beta amyloid protein precursor-like): (larval stage, protein expression) PMID:2125311; (larval stage, immunohistochemistry) PMID:2125311

Further genes annotated to more specific terms (14):
- betaTub60D (beta-Tubulin at 60D)
- ChAT (Choline acetyltransferase)
- chp (chaoptin)
- Clk (Clock)
- disco (disconnected)
- Doa (Darkener of apricot)
- Fmr1 (Fragile X messenger ribonucleoprotein 1)
- futsch (futsch)
- norpA (no receptor potential A)
- oc (ocelliless)
- Rh5 (Rhodopsin 5)
- Rh6 (Rhodopsin 6)
- Rop (Ras opposite)
- smid (smallminded)

Identifier: FBbt:00001956
Parent terms: is a nerve
Child terms with annotated genes: Bolwig nerve (14)
